Organism: Homo sapiens
Source: Probes & Drugs

Targets (17):
- CHEK1 (checkpoint kinase 1): inhibitor; biochemical pActivity 8.15
- CHEK2 (checkpoint kinase 2): biochemical pActivity 4.66
- TUBA1A (tubulin alpha 1a): biochemical pActivity 6.89
- TUBA1B (tubulin alpha 1b): biochemical pActivity 6.89
- TUBA1C (tubulin alpha 1c): biochemical pActivity 6.89
- TUBA3C (tubulin alpha 3c): biochemical pActivity 6.89
- TUBA3E (tubulin alpha 3e): biochemical pActivity 6.89
- TUBA4A (tubulin alpha 4a): biochemical pActivity 6.89
- TUBB (tubulin beta class I): biochemical pActivity 6.89
- TUBB1 (tubulin beta 1 class VI): biochemical pActivity 6.89
- TUBB2A (tubulin beta 2A class IIa): biochemical pActivity 6.89
- TUBB2B (tubulin beta 2B class IIb): biochemical pActivity 6.89
- TUBB3 (tubulin beta 3 class III): biochemical pActivity 6.89
- TUBB4A (tubulin beta 4A class IVa): biochemical pActivity 6.89
- TUBB4B (tubulin beta 4B class IVb): biochemical pActivity 6.89
- TUBB6 (tubulin beta 6 class V): biochemical pActivity 6.89
- TUBB8 (tubulin beta 8 class VIII): biochemical pActivity 6.89

Compound: A-432411
